Organism: Aspergillus nidulans FGSC A4
Source: Gene Ontology annotations
Aspect: biological process
Evidence codes: IBA biological aspect of ancestor; IEA electronic annotation; IMP mutant phenotype

Genes annotated directly (4):
- ANIA_00840 (2-isopropylmalate synthase): involved in, IBA; IEA
- ANIA_02793 (3-isopropylmalate dehydrogenase B): involved in, IBA; IEA
- leu2A (3-isopropylmalate dehydrogenase LEU2): involved in, IBA; IEA
- luA (3-isopropylmalate dehydratase LEU1): involved in, IEA | acts upstream of or within, IMP PMID:14732264

GO term: L-leucine biosynthetic process
The chemical reactions and pathways resulting in the formation of L-leucine, 2-amino-4-methylpentanoic acid.
Identifier: GO:0009098
Synonyms: L-leucine anabolism; L-leucine biosynthesis; L-leucine formation; L-leucine synthesis
Parent terms: is a L-leucine metabolic process; is a pyruvate family amino acid biosynthetic process; is a branched-chain amino acid biosynthetic process
